# increased neural tube apoptosis

Organism: Mus musculus
Source: Mouse Genome Informatics, Mammalian Phenotype annotations of single-gene genotypes

increase in the number of cells of the neural tube undergoing programmed cell death

Genes whose perturbation gives this phenotype (12):
- Atp2c1 (ATPase, Ca++-sequestering): Atp2c1<tm1Ges>/Atp2c1<tm1Ges> PMID:17597066
- Dnaaf2 (dynein, axonemal assembly factor 2): Dnaaf2<tm1.1(KOMP)Vlcg>/Dnaaf2<tm1.1(KOMP)Vlcg> PMID:31107948
- Dph3 (diphthamine biosynthesis 3): Dph3<tm1Lepp>/Dph3<tm1Lepp> PMID:16648478
- Enpp2 (ectonucleotide pyrophosphatase/phosphodiesterase 2): Enpp2<tm1.1Vart>/Enpp2<tm1.1Vart> PMID:20079728
- Fkbp8 (FK506 binding protein 8): Fkbp8<Gt(OST287985)Lex>/Fkbp8<Gt(OST287985)Lex> PMID:18003640
- Hsd17b7 (hydroxysteroid (17-beta) dehydrogenase 7): Hsd17b7<tm1Mpo>/Hsd17b7<tm1Mpo> PMID:20185768
- Icmt (isoprenylcysteine carboxyl methyltransferase): Icmt<tm1Hzo>/Icmt<tm1Hzo> PMID:12105862
- Ppp1r35 (protein phosphatase 1, regulatory subunit 35): Ppp1r35<tm1.1(KOMP)Vlcg>/Ppp1r35<tm1.1(KOMP)Vlcg> PMID:32628936
- Rad54l2 (RAD54 like 2 (S. cerevisiae)): Rad54l2<Gt(A016E03)Oaj>/Rad54l2<Gt(A016E03)Oaj> PMID:17374848
- Rrn3 (RRN3 RNA polymerase I transcription factor homolog (yeast)): Rrn3<tm1.2Igt>/Rrn3<tm1.2Igt> PMID:15989966
- Tcof1 (treacle ribosome biogenesis factor 1): Tcof1<tm1Mjd>/Tcof1<+> PMID:10888597
- Tjp1 (tight junction protein 1): Tjp1<tm1Sats>/Tjp1<tm1Sats> PMID:18353970

Further genes annotated to more specific terms (19):
Ambra1, Aph1a, Brd2, Cited2, Daxx, Gjc1, H2-Oa, Kat14, Kdm2b, Kras, Lemd2, Lmo4, Ncstn, Nedd4, Pagr1a, Pax3, Tulp3, Vcl, Vegfa

Identifier: MP:0012505
Parent terms: is a abnormal nervous system physiology; is a increased apoptosis
Child terms with annotated genes: increased embryonic neuroepithelium apoptosis (20)
